# IL3-mediated signaling events

Organism: Mus musculus
Source: NCI-Nature Pathway Interaction Database, Enrichment Map gene sets
Note: members projected from human orthologs

Genes (25):
- Cish (cytokine inducible SH2-containing protein)
- Cnksr1 (connector enhancer of kinase suppressor of Ras 1)
- Id1 (inhibitor of DNA binding 1, HLH protein)
- Inpp5d (inositol polyphosphate-5-phosphatase D)
- Hdac1 (histone deacetylase 1)
- Csf2rb2 (colony stimulating factor 2 receptor, beta 2, low-affinity (granulocyte-macrophage))
- Prkacb (protein kinase, cAMP dependent, catalytic, beta)
- Bcl2l1 (BCL2-like 1)
- Pik3ca (phosphatidylinositol-4,5-bisphosphate 3-kinase catalytic subunit alpha)
- Shc1 (src homology 2 domain-containing transforming protein C1)
- Jak2 (Janus kinase 2)
- Osm (oncostatin M)
- Cebpb (CCAAT/enhancer binding protein beta)
- Pim1 (Pim1, proto-oncogene, serine/threonine kinase)
- Srp9 (signal recognition particle 9)
- Il3ra (interleukin 3 receptor, alpha chain)
- Pik3r1 (phosphoinositide-3-kinase regulatory subunit 1)
- Prkaca (protein kinase, cAMP dependent, catalytic, alpha)
- Grb2 (growth factor receptor bound protein 2)
- Gab2 (growth factor receptor bound protein 2-associated protein 2)
- Stat5b (signal transducer and activator of transcription 5B)
- Ywhaz (tyrosine 3-monooxygenase/tryptophan 5-monooxygenase activation protein, zeta polypeptide)
- Ywhag (tyrosine 3-monooxygenase/tryptophan 5-monooxygenase activation protein, gamma polypeptide)
- Stat5a (signal transducer and activator of transcription 5A)
- Ptpn11 (protein tyrosine phosphatase, non-receptor type 11)
